Organism: Homo sapiens
Source: Enrichr library Achilles fitness
Set type: genes whose shRNA knockdown changes the fitness of a cancer cell line more than in other lines
Resource: http://www.broadinstitute.org/achilles

Fitness increased (244):
PSMA3, KRT17, MINK1, COPZ1, RNF34, ATP2A2, ZFP37, S100A4, KRT12, PPP2R3B, HNF1A, RPS10, IL4, ERCC1, LYZL1, LRP6, MED20, MED14, NAAA, EIF3I, PSMC4, SPTLC1, RXRB, BRMS1, SRSF3,
LZIC, PRPF18, BPNT2, GPR143, RYR2, SLC7A2, ZNF500, NCBP2, SEC24B, HPD, KRT28, DDX18, PSMD7, NRG1, NR2F6, HIC1, GTF2IRD1, TRIM39-RPP21, PCDHGA5, ATCAY, RPP21, EFNA2, ANTXR2, PRRG4, PPAN-P2RY11,
HNRNPH3, DPF2, RANBP1, FOXD3, HNRNPK, PSMD2, NDUFA10, CDK9, NHLH2, GPX6, SSRP1, PRKDC, WDR18, CYB561, SLC34A3, WNT10B, OGDH, FOXB1, PPP4R1, METRN, PTGS1, S100B, AHCYL1, UBE2I, MORC1,
CDA, HRK, LOC647208, RAB15, PSMA4, MAPK4, GTF2IRD2, VILL, ELOB, BAAT, RPS8, PMF1, RABEP1, AZIN1, KAT6A, CD99, PREPL, TRIR, NUDT11, GTF2IRD2B, KRT19, RPL6, TCEA3, UBR5, RPP40,
EIF3E, KRTAP23-1, BMPR1A, GJA9-MYCBP, CYP21A2, P2RY11, EXOSC2, NRIP3, TAF8, LANCL2, PTPA, CBR3, RPS3, CYP51A1, CD151, TAF11, FOXK2, SNRPC, ZNF84, DDX41, PPP6C, CASP14, UVRAG, PTGER1, SULT4A1,
ARID1B, PSMD12, DDB1, H2AC17, ACSL4, SOD1, RPS10-NUDT3, SLC39A13, CABP1, SRGAP2, HNF4G, SRSF7, TAS2R50, CHAF1A, RUVBL2, SMC1A, KISS1R, POLR2C, GPN3, RPL5, SGPP2, BRD4, CTU1, NUP205, B3GNT2,
PSMD11, KCNG4, RGL4, SLA2, TP53RK, PTGER3, POLA1, POLG2, RPS11, RPS15, INHBB, NEDD8, MED9, SRCAP, SLC30A7, CYC1, CTSD, GNG7, SYT11, AKT1, SLC30A9, PTGFR, NPTN, AQP12A, MRPS28,
ATP1A1, BCL2L10, DMRT1, RYK, PSMA7, FAU, KIF17, AOC3, NAPEPLD, WARS1, TP53BP1, RSPH1, TRRAP, ADAR, FOXE3, PUF60, SEMA5A, GTF2IRD2P1, PCDHB4, BHLHE22, PSMB3, CWC15, EIF4A3, ZNF227, CCL14,
ADPRHL1, EEF2, BMPR2, MAD2L1, ACTR3B, ACSL6, LUC7L, ACLY, INMT, NFKBIA, PCDHA11, CTSE, TPO, NUP93, EIF2S2, CRNN, METTL14, CYP2W1, CCKBR, CELA2B, MEX3D, KIR3DX1, PRKAR1A, HCFC2, DHX38,
OTUD7B, PGP, RHOG, RPA3, ULBP3, EIF3F, SERHL2, SF3B4, EMX2, CHRM4, CCT5, SF3A1, EFTUD2, EPS8, TAF10, NUDT10, USP10, ARID1A, PSMA2

Fitness decreased (155):
TTLL1, INKA2, KLRK1, TBX5, CASP8, TLR6, ABO, EFCAB11, SYNRG, ZSCAN32, MMP21, SMS, SV2B, B3GNT5, UBXN6, NCOA4, HMSD, GATAD2A, RGS1, CNGA3, SCAP, IRAG2, H2AZ1, GGT2P, M6PR,
GGTLC1, CERT1, UHRF2, IL2RA, PPP1R16A, LPAR3, ZNF595, POM121C, RNF138, ADCY3, SMARCA1, OSR1, SPTBN4, RCN1, SLC6A10P, RBBP6, ZNF329, SPINK4, USP30, PDE1A, BRF2, TFAP4, ERI1, ZSCAN10, HLA-DPA1,
SBK1, MMP13, GAK, BMP15, SLC6A8, BCL2L2, GLS2, ARSL, NR1H3, ZMAT2, PLXNB2, APAF1, CST3, NOP16, TGFBR3, POLR2J4, STX1B, GTF3C1, SGPP1, ABCD2, KCNH7, TECTA, NUMB, ZNF37A, RNF7,
PLAU, AGA, POP1, CNGA2, SOCS4, ENAM, HAUS1, PRDM11, USP7, APOA5, GTF3A, CDH5, TNFSF13B, PDS5B, ATP1B1, CHD6, SLC22A12, GTF2A2, CDKL1, LOC652119, CAPN9, MARCO, NRGN, GDPD5, PAK2,
OR1G1, FPR3, SSTR1, ZNF680, GLP1R, MSL2, ENPP2, ITGB3BP, SHBG, RMC1, GNPTAB, DCP1B, ZNF79, DLX1, BCL2L1, ZIM2, ARNT, PRB4, RGR, CST11, TOM1, HNF1B, GGTLC2, OR8A1, GUCY2F,
CD274, INSRR, CUL5, POU2AF1, PAX8, UGP2, ZNF347, TUBB2A, POM121, STON1, NUDT9, HDAC10, H2AB2, KLRC4-KLRK1, SHOX, HMOX2, TUBGCP3, PLEKHG3, PGF, SLC18A2, GPR141, WDR83, ITGA7, RARRES1, MAPKBP1,
FOXK1, ETV6, RASSF2, PAWR, BRSK2

Gene list: UOK101-kidney
